Set: PMC9730246-Table 2.xlsx-Hub genes-LPS Val Down
Species: Homo sapiens
Database: Enrichr library Rummagene signatures
Study: PMC9730246
Set type: gene sets mined from supplementary tables of open-access papers
Resource: https://rummagene.com/

Labelled down (30):
DTL ASPM CKAP2 CLSPN LCK CCNB2 TP53 GINS1 CDC20 NCAPG POLE ASF1B RFC3 KIF14 ANLN MCM7 FOXM1 TPX2 HMMR POLD1 KIF15 CKAP2L KNTC1 SGO1 MCM10
ESPL1 TOP2A BLM CDK1 SKA1
